negative regulation of lipid catabolic process
Gallus gallus, Gene Ontology annotations

Any process that stops, prevents, or reduces the frequency, rate or extent of the chemical reactions and pathways resulting in the breakdown of lipids.

Identifier: GO:0050995
Synonyms: down regulation of lipid catabolic process; down-regulation of lipid catabolic process; downregulation of lipid catabolic process; negative regulation of lipid breakdown; negative regulation of lipid catabolism; negative regulation of lipid degradation
Parent terms: is a negative regulation of catabolic process; is a negative regulation of lipid metabolic process; is a regulation of lipid catabolic process
Regulates: negatively regulates lipid catabolic process
Child terms with annotated genes: negative regulation of triglyceride catabolic process (4); negative regulation of fatty acid beta-oxidation (1)
Aspect: biological process
Evidence codes: IEA electronic annotation

Genes annotated directly: involved in, IEA (7):
ACACB, ADRA2A, ALK, CIDEA, CIDEC, ENDOU, PDE3B

Further genes annotated to more specific terms (4):
- SORL1 (sortilin related receptor 1)
- PAK4 (p21 (RAC1) activated kinase 4)
- APOC3 (apolipoprotein C3)
- PLIN1 (perilipin 1)
